Cell type: Langerhans cell, Bone
Species: Homo sapiens
Database: CellMarker 2.0
Cell Ontology: CL:0000453
Papers: Epigenomics and Single-cell Sequencing Define a Developmental Hierarchy in Langerhans Cell Histiocytosis. Cancer discovery 2019 (PMID 31345789)
Tissue: Bone
Condition: normal

Marker genes (2):
- CD1A (CD1a molecule): experiment (PMID 31345789)
- CD207 (CD207 molecule): experiment (PMID 31345789)
